Relations of Homo sapiens CENATAC in curated interaction databases, through Pathway Commons

CENATAC interacts with DCAF5 (BioGRID) [PMID 26186194]; G3BP1 (IntAct/BioGRID) [PMID 26496610]; GINS1 (IntAct/BioGRID) [PMID 28514442, 33961781]; HNRNPF (BioGRID) [PMID 26627737]; HNRNPL (BioGRID) [PMID 28611215]; KLC2 (IntAct/BioGRID) [PMID 26496610]; MESD (IntAct/BioGRID) [PMID 32296183]; MRPL38 (IntAct/BioGRID) [PMID 32296183]; NAT10 (BioGRID) [PMID 31722219]; NDOR1 (IntAct/BioGRID) [PMID 32296183]; PIM2 (IntAct/BioGRID) [PMID 26496610]; PPIL3 (IntAct/BioGRID) [PMID 32296183]; PRPF3 (IntAct/BioGRID) [PMID 26186194, 26627737, 28514442, 33961781]; PRPF4 (IntAct/BioGRID) [PMID 26496610, 26627737]; RNPS1 (IntAct/BioGRID) [PMID 26496610]; SART3 (IntAct/BioGRID) [PMID 26186194, 28514442]; SASS6 (BioGRID) [PMID 31722219]; SIRT1 (BioGRID) [PMID 31722219]; SNRPE (IntAct/BioGRID) [PMID 28514442, 33961781]; SNRPG (BioGRID) [PMID 28514442, 33961781]; SNRPGP15 (IntAct) [PMID 28514442]; TUT1 (IntAct/BioGRID) [PMID 26186194, 28514442, 33961781]; TXNL4B (IntAct/BioGRID) [PMID 26186194, 28514442, 32296183, 33961781]; WDR83 (IntAct/BioGRID) [PMID 26186194, 28514442, 33961781]; YBX3 (BioGRID) [PMID 26627737].
CENATAC interacts with YWHAZ (IntAct/BioGRID) [PMID 26496610]; ZNF114 (IntAct/BioGRID) [PMID 32296183]; ZRANB1 (BioGRID) [PMID 35944360].